LY-334370
Homo sapiens, Probes & Drugs

Targets (4):
- HTR1A (5-hydroxytryptamine receptor 1A): agonist; biochemical pActivity 7.8
- HTR1B (5-hydroxytryptamine receptor 1B): biochemical pActivity 6.62; cellular pActivity 7.08
- HTR1D (5-hydroxytryptamine receptor 1D): biochemical pActivity 6.37; cellular pActivity 6.86
- HTR1F (5-hydroxytryptamine receptor 1F): agonist; biochemical pActivity 9.05
